Organism: Rattus norvegicus
Source: Alliance of Genome Resources disease annotations
Evidence codes: IEA electronic annotation; IMP mutant phenotype

Associated genes (63):
- Ank2 (ankyrin 2): implicated via orthology, IEA based on Ank2 (Mmu)
- C4b (complement C4B): implicated via orthology, IEA based on C4B (Hsa)
- Caprin1 (cell cycle associated protein 1): implicated via orthology, IEA based on CAPRIN1 (Hsa)
- Ccl12 (C-C motif chemokine ligand 12): marker via orthology, IEA based on CCL2 (Hsa)
- Ccl2 (C-C motif chemokine ligand 2): marker via orthology, IEA based on CCL2 (Hsa)
- Cntnap2 (contactin associated protein 2): implicated via orthology, IEA based on CNTNAP2 (Hsa)
- Dab1 (DAB adaptor protein 1): marker via orthology, IEA based on DAB1 (Hsa)
- Disc1 (DISC1 scaffold protein): implicated via orthology, IEA based on DISC1 (Hsa)
- Eif4e (eukaryotic translation initiation factor 4E): implicated via orthology, IEA based on EIF4E (Hsa)
- En2 (engrailed homeobox 2): implicated via orthology, IEA based on EN2 (Hsa)
- Foxp2 (forkhead box P2): implicated via orthology, IEA based on FOXP2 (Hsa)
- Gabra2 (gamma-aminobutyric acid type A receptor subunit alpha 2): implicated via orthology, IEA based on GABRA2 (Hsa)
- Gabra4 (gamma-aminobutyric acid type A receptor subunit alpha 4): implicated via orthology, IEA based on GABRA4 (Hsa)
- Gabra5 (gamma-aminobutyric acid type A receptor subunit alpha 5): marker via orthology, IEA based on GABRA5 (Hsa)
- Gabrb1 (gamma-aminobutyric acid type A receptor subunit beta1): implicated via orthology, IEA based on GABRB1 (Hsa)
- Gabrb2 (gamma-aminobutyric acid type A receptor subunit beta 2): implicated via orthology, IEA based on GABRB2 (Hsa)
- Gabrr2 (gamma-aminobutyric acid type A receptor subunit rho 2): implicated via orthology, IEA based on GABRR2 (Hsa)
- Glo1 (glyoxalase 1): implicated via orthology, IEA based on GLO1 (Hsa)
- Grm8 (glutamate metabotropic receptor 8): implicated via orthology, IEA based on GRM8 (Hsa)
- Grn (granulin precursor): marker via orthology, IEA based on GRN (Hsa)
- Gstm1 (glutathione S-transferase mu 1): implicated via orthology, IEA based on GSTM1 (Hsa)
- Gstm2 (glutathione S-transferase mu 2): implicated via orthology, IEA based on GSTM1 (Hsa)
- Hoxa1 (homeobox A1): implicated via orthology, IEA based on HOXA1 (Hsa)
- Hras (HRas proto-oncogene, GTPase): implicated via orthology, IEA based on HRAS (Hsa)
- Hrasl1 (HRas proto-oncogene, GTPase like 1): implicated via orthology, IEA based on HRAS (Hsa)
- Hspd1 (heat shock protein family D (Hsp60) member 1): implicated via orthology, IEA based on HSPD1 (Hsa)
- Hspd1l1 (heat shock protein family D (Hsp60) member 1 like 1): implicated via orthology, IEA based on HSPD1 (Hsa)
- Il6 (interleukin 6): marker via orthology, IEA based on IL6 (Hsa)
- Jarid2 (jumonji and AT-rich interaction domain containing 2): implicated via orthology, IEA based on JARID2 (Hsa)
- Kcnq3 (potassium voltage-gated channel subfamily Q member 3): implicated via orthology, IEA based on KCNQ3 (Hsa)
- Kdm4c (lysine demethylase 4C): implicated via orthology, IEA based on KDM4C (Hsa)
- Kmt2e (lysine methyltransferase 2E): implicated via orthology, IEA based on KMT2E (Hsa)
- Lamb1 (laminin subunit beta 1): implicated via orthology, IEA based on LAMB1 (Hsa)
- Mecp2 (methyl CpG binding protein 2): implicated via orthology, IEA based on MECP2 (Hsa)
- Met (MET proto-oncogene, receptor tyrosine kinase): implicated via orthology, IEA based on MET (Hsa)
- Mtr (5-methyltetrahydrofolate-homocysteine methyltransferase): implicated via orthology, IEA based on MTR (Hsa)
- Nf1 (neurofibromin 1): implicated via orthology, IEA based on NF1 (Hsa)
- Nlgn1 (neuroligin 1): implicated via orthology, IEA based on NLGN1 (Hsa)
- Nlgn3 (neuroligin 3): implicated via orthology, IEA based on NLGN3 (Hsa)
- Nova2 (NOVA alternative splicing regulator 2): implicated via orthology, IEA based on NOVA2 (Hsa)
- Ntrk2 (neurotrophic receptor tyrosine kinase 2): implicated via orthology, IEA based on NTRK2 (Hsa)
- Pax6 (paired box 6): implicated, IMP PMID:21203536
- Pecam1 (platelet and endothelial cell adhesion molecule 1): marker via orthology, IEA based on PECAM1 (Hsa)
- Pik3cg (phosphatidylinositol-4,5-bisphosphate 3-kinase, catalytic subunit gamma): implicated via orthology, IEA based on PIK3CG (Hsa)
- Ptchd1 (patched domain containing 1): implicated via orthology, IEA based on PTCHD1 (Hsa)
- Rapgef4 (Rap guanine nucleotide exchange factor 4): implicated via orthology, IEA based on RAPGEF4 (Hsa)
- Reln (reelin): implicated via orthology, IEA based on RELN (Hsa) | marker via orthology, IEA based on RELN (Hsa)
- Rpl10 (ribosomal protein L10): implicated via orthology, IEA based on RPL10 (Hsa), RPL10 (Sce)
- Rpl10-ps14 (ribosomal protein L10, pseudogene 14): implicated via orthology, IEA based on RPL10 (Hsa), RPL10 (Sce)
- Rpl10l (ribosomal protein L10 like): implicated via orthology, IEA based on RPL10 (Sce)
- Rpp25 (ribonuclease P/MRP subunit p25): marker via orthology, IEA based on RPP25 (Hsa)
- RT1-Db1 (RT1 class II, locus Db1): implicated via orthology, IEA based on HLA-DRB1 (Hsa)
- RT1-Db2 (RT1 class II, locus Db2): implicated via orthology, IEA based on HLA-DRB1 (Hsa)
- Setdb1 (SET domain bifurcated histone lysine methyltransferase 1): implicated via orthology, IEA based on SETDB1 (Hsa)
- Shank2 (SH3 and multiple ankyrin repeat domains 2): implicated via orthology, IEA based on SHANK2 (Hsa)
- Slc25a12 (solute carrier family 25 member 12): implicated via orthology, IEA based on SLC25A12 (Hsa)
- Slc6a4 (solute carrier family 6 member 4): implicated via orthology, IEA based on SLC6A4 (Hsa)
- Slc9a9 (solute carrier family 9 member A9): implicated via orthology, IEA based on SLC9A9 (Hsa)
- Tmlhe (trimethyllysine hydroxylase, epsilon): implicated via orthology, IEA based on TMLHE (Hsa)
- Tnf (tumor necrosis factor): marker via orthology, IEA based on TNF (Hsa)
- Tph2 (tryptophan hydroxylase 2): implicated via orthology, IEA based on TPH2 (Hsa)
- Vamp2 (vesicle-associated membrane protein 2): implicated via orthology, IEA based on VAMP2 (Hsa)
- Vldlr (very low density lipoprotein receptor): marker via orthology, IEA based on VLDLR (Hsa)

Further genes annotated to more specific terms (40):
Doc2b, Bckdk, Coro1a, Cdipt, Coro1b, Mapk3, Taok2, Ypel4, Doc2a, Ppp4c, Rph3a, Aldoa, Coro6, Foxp1, Doc2g, Cacna1f, Asph, Kif3c, Ypel3, Atxn2, Mapk1, Tufm, Tlcd3a, Cacna1d, Cacna1c,
Tbx6, Kctd10, Coro1c, Tlcd3b, Atxn2l, Aldoc, Aldob, Adsl, Cacna1s, Aldoart2, Taok3, Kif3b, Pten, Tnfaip1, Taok1

Disease: autistic disorder
An autism spectrum disorder that is characterized by symptoms across all three symptom domains (communication, social, restricted repetitive interests and behaviors), delayed language development, and symptom onset prior to age 3 years.
Identifier: DOID:12849
Synonyms: autism; AUTISM WITH OR WITHOUT SEIZURES; autistic behavior; AUTISTIC DISORDER OF CHILDHOOD ONSET; autistic disorders; childhood autism
Parent terms: is a autism spectrum disorder
Child terms with annotated genes: adenylosuccinase lyase deficiency (1); Timothy syndrome (4); macrocephaly-autism syndrome (1); chromosome 16p11.2 deletion syndrome, 593-kb (32); branched-chain keto acid dehydrogenase kinase deficiency (1); intellectual disability-severe speech delay-mild dysmorphism syndrome (1)
